Structure: SM2L.aaa
Species: Caenorhabditis elegans
Database: Alliance of Genome Resources curated wild-type expression
Description: Diagonal tail muscle cell of pedigree SM2L.aaa.
Identifier: WBbt:0007314
Parent terms: is a post-embryonic cell; is a diagonal muscle left

Genes expressed here (1):
- dig-1 (Mesocentin): (Nematoda Life Stage, in situ reporter) PMID:16887823
